Organism: Mus musculus
Source: Mouse Genome Informatics, Mammalian Phenotype annotations of single-gene genotypes

Genes whose perturbation gives this phenotype (2):
- Ank2 (ankyrin 2, brain): Ank2<tm1Bnt>/Ank2<tm1Bnt> PMID:9832558
- Bhlhe22 (basic helix-loop-helix family, member e22): Bhlhe22<tm1Gan>/Bhlhe22<tm1Gan> PMID:18957218; Bhlhe22<tm1Meg>/Bhlhe22<tm1Meg> PMID:22284184

Phenotype: abnormal anterior corticospinal tract morphology
any structural anomaly of the small bundle of corticospinal motor fibers that do not cross the midline at the pyramidal decussation and descend into the anterior funiculus of the spinal cord; the anterior corticospinal tract controls central axial and girdle muscles
Identifier: MP:0009682
Synonyms: abnormal anterior cerebrospinal fasciculus morphology; abnormal anterior pyramidal fasciculus morphology; abnormal anterior pyramidal tract morphology; abnormal direct pyramidal tract morphology; abnormal medial corticospinal tract morphology; abnormal Turck bundle morphology
Parent terms: is a abnormal nervous system tract morphology
